Disease: cortisone reductase deficiency
Species: Mus musculus
Database: Alliance of Genome Resources disease annotations
Description: An endocrine system disease characterized by failure to regenerate the active glucocorticoid cortisol from cortisone resulting in adrenal hyperandrogenism.
Identifier: DOID:0090139
Synonyms: 11-beta-hydroxysteroid dehydrogenase, type i, deficiency of; adrenal androgen excess; adrenal hyperandrogenism; CORTRD
Parent terms: is a hyperandrogenism; is a steroid inherited metabolic disorder; is a Hirsutism
Child terms with annotated genes: cortisone reductase deficiency 2 (1); cortisone reductase deficiency 1 (1)
Evidence codes: IEA electronic annotation

Associated genes (2):
- H6pd (hexose-6-phosphate dehydrogenase (glucose 1-dehydrogenase)): implicated via orthology, IEA based on H6PD (Hsa)
- Hsd11b1 (hydroxysteroid 11-beta dehydrogenase 1): implicated via orthology, IEA based on HSD11B1 (Hsa)
